Pyramidal cell:Undefined
Homo sapiens, Enrichr library CellMarker Augmented 2021

Set type: marker genes of a cell type
Resource: http://biocc.hrbmu.edu.cn/CellMarker/

Genes (13):
- NRGN (neurogranin)
- CD3E (CD3 epsilon subunit of T-cell receptor complex)
- CAMK2A (calcium/calmodulin dependent protein kinase II alpha)
- MAP2 (microtubule associated protein 2)
- POU3F1 (POU class 3 homeobox 1)
- DLG4 (discs large MAGUK scaffold protein 4)
- NEUROD6 (neuronal differentiation 6)
- FEZF2 (FEZ family zinc finger 2)
- TBR1 (T-box brain transcription factor 1)
- GRM1 (glutamate metabotropic receptor 1)
- PTPRG (protein tyrosine phosphatase receptor type G)
- GRM5 (glutamate metabotropic receptor 5)
- EMX1 (empty spiracles homeobox 1)
